Organism: Bos taurus
Source: Gene Ontology annotations
Aspect: biological process
Evidence codes: IBA biological aspect of ancestor; IEA electronic annotation

Genes annotated directly (2):
- SLC5A5 (solute carrier family 5 member 5): involved in, IBA; IEA
- SLC5A6 (solute carrier family 5 member 6): involved in, IEA

GO term: iodide transmembrane transport
The process in which iodide is transported across a membrane.
Identifier: GO:1904200
Parent terms: is a iodide transport; is a monoatomic anion transmembrane transport
